Organism: Dictyostelium discoideum
Source: Gene Ontology annotations
Aspect: biological process
Evidence codes: IBA biological aspect of ancestor; IEA electronic annotation

Genes annotated directly (3):
- emg1 (hypothetical protein): involved in, IEA; IBA
- DDB_G0288255 (hypothetical protein): involved in, IEA
- DDB_G0291740 (hypothetical protein): involved in, IEA; IBA

Genes annotated directly: involved in, IBA (8):
- DDB_G0269676 (hypothetical protein)
- DDB_G0282549 (hypothetical protein)
- DDB_G0284343 (hypothetical protein)
- DDB_G0267872 (NOL1/NOP2/Sun family protein)
- DDB_G0273547 (hypothetical protein)
- nol1 (NOL1/NOP2/Sun family protein)
- DDB_G0290553 (NOL1/NOP2/Sun family protein)
- DDB_G0273417 (hypothetical protein)

Further genes annotated to more specific terms (1):
DDB_G0269722

GO term: rRNA base methylation
The addition of a methyl group to an atom in the nucleoside base portion of a nucleotide residue in an rRNA molecule.
Identifier: GO:0070475
Parent terms: is a rRNA methylation
Child terms with annotated genes: rRNA (guanine-N7)-methylation (1)
